microRNA set: GO0031639 plasminogen activation
Species: Rattus norvegicus
Database: miEAA, miRWalk GO mature

microRNAs (1):
rno-miR-7a-5p
